Organism: Homo sapiens
Source: Harmonizome dataset InterPro Predicted Protein Domain Annotations
Set type: protein domain
Association: protein-protein domain associations by sequence similarity to domain signatures
Measurement: association by computational motif search

Genes (7):
- SLC25A14 (solute carrier family 25 member 14)
- SLC25A10 (solute carrier family 25 member 10)
- SLC25A32 (solute carrier family 25 member 32)
- UCP1 (uncoupling protein 1)
- UCP3 (uncoupling protein 3)
- SLC25A30 (solute carrier family 25 member 30)
- UCP2 (uncoupling protein 2)

Set: Mitochondrial brown fat uncoupling protein
Link: https://www.ebi.ac.uk/interpro/entry/IPR002030
